# PD225723

Organism: Homo sapiens
Source: Probes & Drugs

Targets (9):
- CA6 (carbonic anhydrase 6): biochemical pActivity 6.43
- CA5B (carbonic anhydrase 5B): biochemical pActivity 5.73
- CA5A (carbonic anhydrase 5A): biochemical pActivity 5.64
- CA7 (carbonic anhydrase 7): biochemical pActivity 5.53
- CA13 (carbonic anhydrase 13): biochemical pActivity 5.27
- CA12 (carbonic anhydrase 12): biochemical pActivity 5.15
- CA9 (carbonic anhydrase 9): biochemical pActivity 6.62
- CA14 (carbonic anhydrase 14): biochemical pActivity 5.2
- MIF (macrophage migration inhibitory factor): biochemical pActivity 5.54
